# ZBTB48 (zinc finger and BTB domain containing 48)

Organism: Homo sapiens
Source: ChEA3 tissue library, other lower GI
Content: genes co-expressed with the factor in samples of this tissue

Co-expressed genes (300):
RHOT2, TRMT2A, RHOC, NDUFV1, STARD3, TUFM, UBXN6, ZFTRAF1, AKR7A2, GPS1, AKR1A1, MTG1, BAX, GTF3C5, MYL5, BRAT1, SAT2, VARS2, RPL18A, PSMC5, OAZ1, PEX6, TPI1, FAM3A, DYRK1B,
GSTK1, GTPBP6, PPP5C, AP2A1, RPL29, NSMF, CXXC1, DDX56, SF3B2, PUF60, PNKD, TRMT61A, UCKL1, ARFRP1, FKBP8, AUP1, CD2BP2, CENPT, LMF2, CHCHD2, SLC25A6, FASTK, INTS11, MAF1, MED16,
DDX39A, EIF3G, RPS11, CDC37, RNH1, SEC13, SNX17, CTDSP1, EEF1D, PRKCSH, RPS5, DCTN2, PRDX2, ZC3H3, SGTA, FAAP100, RPL12, NUBP2, RNF167, SLC35A4, ARAF, UBE2M, SGSM3, TADA3, POLR2E,
PCIF1, ROGDI, RNF40, SF3B5, UQCRC1, GMPPA, TMEM120A, UNC45A, MRPL12, HACL2, SF3A2, GSDMD, PTOV1, OXA1L, RAB24, CIRBP, TSSC4, MRPS34, PSME2, PRCC, STOML2, RPL18, BTBD2, NELFB, YIF1A,
FUOM, ACTR1B, DNPEP, CFL1, RBCK1, GNB2, ALKBH7, STX10, CST3, TSR3, SELENBP1, ABTB1, MAN1B1, NACA, TMEM259, STX4, SPSB3, CCDC22, ARHGDIA, FBXW5, MLF2, CAPN1, MDK, MAP2K2, C11orf24,
PLEKHJ1, PRR14, TMEM175, TMEM222, ZNF358, ZGPAT, SCRN2, ABCF3, PRDX5, AIP, VPS16, SKIC2, TPRA1, DDX49, PSMB10, PRMT1, EGLN2, POLR2H, GPR108, CLASRP, ARF5, SDR39U1, IRF3, NDUFB10, SSBP4,
NDUFS2, ARPC4, ATP6V0D1, RPL8, DHX30, ERGIC3, SMPD4, AGAP3, PIN1, NCAPH2, NDUFA10, GPAA1, ABHD14B, MRPS25, PSMD4, MLST8, BCKDK, NDUFS3, SAP30BP, PGAP3, DHX37, PSMD3, TMEM219, CDIPT, LGALS3BP,
RAB5C, XAB2, RBM10, ASCC2, P4HTM, SLC75A1, OGFR, GHDC, ZNF408, RPS17, PGLS, TSEN34, UBB, CCS, AURKAIP1, ISOC2, RPS19BP1, UBXN1, COX4I1, MDH2, LGALS3, PEBP1, ABCD1, R3HCC1, FIS1,
CYBC1, NAXE, SLC25A11, DNAJC4, CRTC1, TARBP2, RNF31, BAG6, FASTKD4, MAP1S, STX5, RFNG, MRPL34, SIRT6, AC012314.1, AC012314.2, AC012314.3, AC012314.4, AC012314.5, AC012314.6, RPS14, WDR83OS, APEH, EMD, CORO1B,
PDLIM1, TP53I3, RPS12, MRPL38, ATP5PO, NUDT16L1, RPL13A, POR, RPL11, TXN2, CENPB, RPL10A, PSMD8, MED25, ARFGAP2, DNPH1, GUK1, CDK10, ELOF1, PMVK, BAD, MXD4, IKBKG, NOC2L, ERCC1,
DHRS4, MBD3, NUP62, YIPF3, HEXD, SERPINB6, RPS10, FAHD2A, LHPP, SPHK2, SGF29, REX1BD, COASY, NRBP1, CARD19, RABAC1, IDH3B, DPM2, PEMT, FZR1, DNTTIP1, EDF1, COQ8B, PPP1CA, SELENOO,
CHMP1A, EEF1B2, PYCARD, CYC1, GALT, DCAF15, GALK1, PSME1, NFKBIL1, TRPT1, ZFAND2B, COX8A, NDUFB8, AP2S1, MRPL4, FAM50A, APEX1, SDHAF1, B3GAT3, TCTA, CD151, BAP1, MRPL11, ACAP1, PCBP4
